Cell type: Progenitor cell, Beige Fat
Species: Homo sapiens
Database: CellMarker 2.0
Cell Ontology: CL:0011026
Papers: Finding a Needle in a Haystack: Identification of a Beige Fat Progenitor. Cell 2020 (PMID 32763184)
Tissue: Beige Fat
Condition: normal

Marker genes (3):
- CD81 (CD81 molecule): review (PMID 32763184)
- PDGFRα: review (PMID 32763184)
- PDGFRA (platelet derived growth factor receptor alpha): review (PMID 32763184)
